response to toluene
Mus musculus, Gene Ontology annotations

Any process that results in a change in state or activity of a cell or an organism (in terms of movement, secretion, enzyme production, gene expression, etc.) as a result of a toluene stimulus.

Identifier: GO:1901424
Parent terms: is a response to chemical
Aspect: biological process
Evidence codes: ISO sequence orthology

Genes annotated directly (1):
- L1cam (L1 cell adhesion molecule): involved in, ISO
